Relations of Homo sapiens SERPINA2 in curated interaction databases, through Pathway Commons

SERPINA2 interacts with XRCC6 (BioGRID) [PMID 21988832].